FOXM1 (forkhead box M1) (part 2 of 4)
Homo sapiens, TFLink, small- and large-scale evidence

Targets, continued:
CIT, RPS9, DMTN, FAAH2, HSPA1B, FOXO4, IMP4, PTBP2, CLMN, CCNJL, UBFD1, GMPPA, C1orf35, ARMCX2, MIA, DNAJB6, KCNJ5-AS1, RBBP8NL, TRAJ9, PRKCB, CLUL1, NEURL2, SLC16A6, MAB21L4, LRP12,
ZC2HC1C, RALGPS1, DLC1, GJC1, TFIP11, DTX3L, MRPL32, IPMK, CLN8, EIF1B, MCM3AP, DCLRE1C, THUMPD3, DEPDC1, TOR3A, SMIM35, TTF2, ZNF552, FTH1, STK17A, ACAN, UBE2S, GLT8D2, NUDT22, KMT2D,
VPS13B, FUS, SLC35B1, IPO7, RNF138, GTF2H3, IMMT, C16orf46, STRN4, RSRP1, FAM156A, SLC30A5, RDH11, TRPV3, CCR8, ZNF575, NDUFA2, ZNF500, CAST, RHAG, REV1, STX8, USHBP1, CHCHD2, PPP1R3D,
CAMP, CCDC158, RALGAPA2, UBAP2L, ENGASE, SF3B5, STYXL1, ZNF621, ULK4, FBXO4, BAP18, MSRB1, MAP1LC3B, SIGMAR1, COMMD3-BMI1, RPS6KA3, NUP62CL, RARS2, CDC25C, UMAD1, DLG1, COX7B2, BAZ1A, PRKD1, NEK6,
BCAP31, C2CD5, ILDR1, SGK3, BMP8B, GNPAT, RPUSD2, ESRP1, CECR2, ZNHIT2, KCNG3, ANK2, SVEP1, HOXD13, ANKRD62, DNASE2, ATG10, STAB2, FBXL20, SLC25A44, ETFBKMT, FMNL3, GMNN, SLC39A14, FAM185A,
XRCC3, FLNB, NPAS3, C2CD2, BBX, RNLS, MAP2K3, PPFIBP1, ZNF468, PAIP2, MBD3L1, FTCD, PDZD11, C7, SEM1, KCNF1, PAWR, VKORC1L1, CDK2, KDF1, MEGF10, NECTIN4, LCN2, PRXL2B, ITK,
LRCH3, TUBGCP4, PCDH10, CCDC89, MED7, PLEKHH3, WNK2, MESP1, CBFB, CFAP53, ALKBH5, COLGALT1, NAB1, ATXN1L, NT5DC3, HMMR, SH2B1, HCCS, FURIN, CTHRC1, UBE3D, GDAP1, MPP4, ABCE1, PITPNM2,
ZIC4, NOC4L, MLEC, CBLB, POPDC1, ARHGAP18, METTL16, ACP6, ZNF850, ART4, WWOX, CIAO3, RALGAPA1, GPNMB, CDK20, ZNF160, CIAO2B, LSM5, ARL16, ZFAT, NIP7, SCML2, SLU7, FCHO2, DDX46,
ACAD9, ZNF558, ZDHHC7, ALPK1, PLPP1, TRAJ10, CHCHD1, PIN4, PCBP4, POLR3GL, ST7, FTSJ1, RPIA, MYORG, ITPA, BIRC6, CMAS, ASH2L, PMEL, EPS8, IKZF1, CEP104, ASNSD1, EEPD1, HPSE,
TUBGCP3, SERINC1, MAFB, MEGF8, PDGFA, NRP2, SEC61G, LGALS1, CTSH, PRCC, SLC27A4, SLC4A4, HOXC4, TJP3, SELL, PRPS1, MMP10, NIPSNAP3A, PDGFB, C8orf58, MKKS, KRT10, USO1, TMEM238L, OTUB2,
SLC35B2, NME7, EXOSC4, MTMR9, AP5M1, APBB1, PLA2G4B, GALNTL5, MTARC1, PABPC1L, UBE2A, PRMT5, CTNNA2, TGIF1, ADIPOR2, ZNF622, DHX57, ECE1, OR4K17, NMRK1, PNPLA2, TMEM179, PCSK1N, ZNF619, MARCHF3,
STX16, ASAP3, ALMS1, EIF3D, EGFL8, KRT10-AS1, VRK2, ZNF778, RBMXL1, VPS37A, ODC1, OSBPL2, DUSP23, DUSP8, ALDOA, DOCK2, PSMB6, PJA1, DNAH5, ELF3, HNRNPH2, CWC25, NDUFB2, CCDC91, GRIA2,
TSPEAR, RRAD, PRPF19, CHCHD4, MOCS1, CCDC138, UPK3BL1, NR0B2, C19orf33, LOC102723971, RRM1, METTL18, GLS, BYSL, WHR1, GPHRB, BBS1, SIX4, PPP1R3G, ALAS1, UBE2QL1, NR4A2, IL15, GABBR1, USP13,
MEIS1, CLPTM1, WDR6, KANK2, ARHGAP26, RALA, MAGOH, PLAAT2, SIKE1, ROGDI, GPR146, IL1R1, TCIRG1, CEL, SPTB, GDF2, BCKDHA, ZNF343, ATP5ME, CCL3, ZNF491, NUDT15, WDFY2, MS4A14, MAP3K3,
TECR, CFAP210, RNF151, KRT19, CFAP52, ZNF571, DIPK1C, CXCL17, PROS1, BBS10, H2BC14, POLR2I, SDC4, FAM86B1, VPS11, GFM2, WFS1, MMP13, URM1, MRPL54, IST1, ANGPTL6, UBC, ZNF530, NIPSNAP1,
CLASRP, PTMA, ADGRA2, SACK1D, EPN3, COPS3, KLHL24, ZNF136, HSPE1, NLRC5, SLC16A10, CD79B, ZSCAN2, TXNDC17, CWC27, RHOD, NEXN, CATSPERE, CPPED1, MKS1, PPP2R2A, RBMS3, ANKS1A, XPR1, WIPF1,
NME1, NELFA, MPP2, MARK2, TBC1D9B, ZNF771, OR2AT4, LIPA, SPNS1, CBX6, GRPEL2, RBM41, OLFM1, RELB, TMEM69, SH2D3C, TRAV39, HOXB2, TMEM138, IQSEC2, SLC35F6, SULT1C2, ZNF546, DERA, ERP27,
MSI2, TM9SF3, RBM6, SCN3A, CD47, RAB7B, ARSG, ETV1, FAM131C, LHFPL6, EXTL1, GASK1B, MMRN2, RPS11, OS9, NEMF, ANGPTL4, SNRPE, CDCA3, SOD1, ACACA, FADD, MEX3C, TRAJ33, DIS3,
SEC61B, ZFAND1, ZNF280C, ARL6IP6, FBN3, CCDC126, TH, SRPRA, LRIG3, POLR2G, COX8A, FAM120A, DUSP2, ZNF682, RPL28, PEX11A, SLX9, FBRS, CTDSPL, CES3, PTPRS, GTF2E2, ANXA11, SIRPG, ATP6V1H,
WDR89, GPR55, TRIM26, CRIPT, ST8SIA1, MRPL37, PIF1, ORC3, IFFO1, PEG10, CLBA1, OGA, DOP1B, E2F1, KLHL21, KCNS3, MRPL16, ARL8A, CLTA, BCL2L14, TLR5, CCNE1, TSC22D2, FBXO31, NAIF1,
SAPCD2, CLIC5, RPA1, GRM2, BBS2, SLC41A2, SLC6A12, TRIM15, CUL4A, MYZAP, MLXIP, RAB25, YIF1B, ATP5MC2, RRM2B, FAM3C, VRK3, PPP4R3A, FDXR, RBM15, CLN6, MAK16, SULT6B1, GTPBP4, SLC14A2,
KIF2A, PCNX4, ACAP1, DOCK7, PIERCE1, PDE7A, STAT5B, H2BC17, RRM2, ZNF607, MTHFS, SLC25A11, ADI1, LNP1, MAP4, MEAF6, GLP2R, PSENEN, EIF4G3, PUS10, NDUFA11, GEN1, PDPR, TLK2, CCDC177,
STOML2, LRTOMT, SDR16C5, TNRC18, TLCD3B, VPS13C, ELL, ELP4, AMT, RAF1, NOL4L, NYNRIN, NELL2, BLOC1S5, LRP4, NOX4, PFKL, GNE, C20orf144, ERCC4, SERP1, UTP3, ADHFE1, APOBEC3C, RNF141,
PALS2, ZNF275, NNT, UTP15, CCDC82, FBXO32, CC2D2B, CENPL, TMEM244, PLXNB2, OPN3, CCNB1IP1, TNFRSF19, PITPNB, SPAAR, MTG2, CSTF2T, USP27X, MDN1, AP4M1, CCDC61, AHSA2P, ZNHIT3, RGSL1, PGC,
PRPF40A, HDDC2, EGFLAM, RAB36, PFDN2, PSMD7, CYP11A1, ERGIC1, ZNF813, CPNE7, APOL2, HOXC10, ALDH1B1, CDK11A, SLC30A7, GADD45G, CCND1, SLC30A4, PDLIM5, ERLIN2, MKI67, CDNF, GALNT7, MOCS3, FOXN4,
TMEM114, CLIP2, VPS4B, AZI2, SPRY2, COL28A1, CAT, DNAJC19, TCTN3, GHITM, ICMT, FARS2, RPL9, ZNF749, DNAJA2, PRDM10, MRPL48, PCGF5, TMEM184B, MRPS2, RUNX1, UXS1, TMED3, TBC1D10A, PPP1R3B,
LGR6, SMIM20, MYT1L, PIGW, PTPN12, CCNJ, TST, UNK, PIGV, RCBTB2, ITFG1, GCAT, PCYT1B, EHF, MYL6B, RGS20, DBF4, PRPSAP1, PITHD1, RCOR1, RCBTB1, ANKRD24, EIF2B1, PSCA, LIMK2,
SAAL1, KCNN3, NDC80, RGS19, IKZF5, DDX52, AKAP8L, ANKHD1, ZBTB17, ZNF718, ZNF784, KCNT1, IGLV9-49, THEM4, DRC4, NAT14, DOP1A, KYAT3, FCRLA, EXOC6B, ENSA, AMDHD1, PMM1, CRAT, GBP5,
EPM2AIP1, RNF215, ABCA1, ZNF133, CD36, LRRCC1, TRAJ47, GCKR, SGTB, PPP4R4, FGL1, ZNF598, TBC1D8, ARL2, SELENOM, ACCS, ATP10D, PRSS35, CFAP77, MRPS25, LST1, PLA2G6, ANKRD26, DENND2B, GRAMD2A,
MRPL39, NUP37, GIN1, NOB1, SCGB3A2, SRFBP1, SMIM12, GAK, SDF2L1, HTT, TCEANC, OGDH, FAS, NEO1, CDKN2C, ZNF232, CYP27A1, DNAL1, PSEN1, ANGEL2, ODAD4, FASN, LIPE, GALNT4, TRIM27,
ALPK2, SLC27A5, EXOC3L4, RORC, WDR35, DIABLO, DEPDC5, CDH1, CAVIN3, ZNF233, COQ3, TRIQK, CHAMP1, PIGH, RASA3, MCRIP2, SRRM1, PIKFYVE, CHPF, NPR3, LRRC36, ENO4, RDH14, PNN, EIF5A2,
ADRA2B, EGR3, LACTB2, LOXHD1, LY9, CANX, PFKFB2, PAGR1, FAM91A1, RRAGA, MTFR2, MEI1, ZNF341, CDC42BPA, SYTL3, HMGN1, AKR1B15, MTSS1, TMPPE, RGS6, NVL, NMUR1, WDR3, NOM1, DDX39A,
DTX4, TMEM178B, ELOVL2, METTL14, KRABD3, TGFB1, ST13, CCDC28A-AS1, KIF14, TNC, IL7R, LEMD3, MTX1, TRIM14, CFAP54, TMEM160, DOK5, DCP1A, PSMF1, RBX1, USP5, ARPP21, CCDC57, AKT3, FHIP2A,
NGRN, FBXL5, ZNF605, SAFB, PPP1R2, DNAJC18, ZBTB44, PIK3C2B, SSR2, GATD3B, CYB561D1, SLC25A6, TBC1D7, IFT22, CRYBG1, H2BC13, IGSF3, CLOCK, MAP2K6, TPX2, STIP1, OSTC, SLC16A1, POLE, TPST2,
CELF2, TEKT3, TYMS, KRT13, SIDT2, MDP1, BAZ1B, RDH13, TMEM161B, ALG10, RPA2, SDE2, SLC17A6, ZNF106, SLC41A1, PLEKHN1, COL27A1, DDHD1, ROBO1, TESK1, ATG16L2, ZNF524, ACOT7, NAPEPLD, M1AP,
ABCC12, BBS12, RUNX2, PJA2, EZH1, LUC7L2, YES1, FBXO16, PRRT1B, CD79A, APBA3, RAD1, CAMK2D, IL32, SUPT6H, DUSP5, NRG2, NMRAL1, SLC22A23, NUTF2, EFCAB13, DEDD, PAM16, SYNCRIP, DTWD2,
PACS2, USP6NL, PLA1A, TNPO2, DUS1L, GALE, FAM76A, ITGAE, RGL2, ARL1, PGAP1, LARP1, MSX2, POLD4, VIRMA, SDF4, XAB2, LTBP3, SCIMP, CENPW, ENOSF1, CYP1A1, PIK3CB, CDK5R2, FIBP,
ABL2, ERG28, YY1AP1, GPR3, NR2C2AP, PPP2R5E, PUDP, SPIN2B, SMPD1, GARS1, SLC40A1, THAP8, OSTM1, IFFO2, SMYD1, ARPIN, ATP7A, NCOA2, VPS25, EXOSC10, NPHS1, VIPAS39, EPYC, COIL, NDUFA12,
TM9SF2, NSMAF, XPOT, PGF, MUC20, HCFC1R1, CYBA, UBLCP1, ZIC1, COL9A3, RTN4RL2, ICAM2, ZFYVE9, CNOT11, MBD6, SRSF4, SS18, GIGYF2, MRPL45, TNK2, CACTIN, FIG4, MCOLN1, TXNDC9, CINP,
TSTD3P, NSD2, PHF21A, AHCY, MORN1, PEDS1-UBE2V1, RSRC1, CHRM3, PKM, SYNPO, ABHD11, HSPBP1, TMC7, C6orf163, SLC24A1, FGB, GRIPAP1, HSF2, DHRS7, SLC34A1, KLF1, DDX28, ZAR1L, PINK1, HEY1,
TTC4, NGFR, FAM13B, HOXC6, ZC3HC1, ROCK2, MACC1, WHRN, PCGF1, GSTCD, ZYX, JCHAIN, ACTRT3, DDX24, C7orf57, FBXO46, HSD17B11, SNAPC5, FBXL7, CHURC1-FNTB, SEC16A, MED23, SREBF2, ZNF230, TBC1D16,
SLC35E1, DNAJB14, DAP3, ATOH8, PDE5A, PRDM11, ZNF350, NEK2, STAM, TDRD3, TRAPPC11, NFE2, HTRA2, TMEM8B, DYRK2, SH3BGR, ACVR1C, TMEM60, ANKLE2, WARS1, STXBP1, KPNB1, SYPL1, LTA4H, DAPP1,
RWDD3, ZIC2, NPAT, CFAP119, DGCR6L, VPS37B, ARF1, PIK3CA, MAD2L2, IFI44L, RUVBL2, INKA1, UBE3A, SNX11, DDX27, SAP130, TSLP, GMEB1, TRAPPC5, WBP2, LURAP1L, CPOX, RAD23B, UVSSA, TMEM135,
ARRDC4, CRLF2, MRPL24, ZNF703, GTF3C4, TENT5D, TMBIM4, TAL2, SLC50A1, KIF20B, SDHAF1, ZNF41, GALM, SRSF2, FAM229B, MYO1F, TRGV11, PGLS, ECPAS, RNF113A, ATP5MG, B3GLCT, CD164, CCL15, RANBP10,
PDE11A, H3-3A, MFGE8, EMC1, HSPA2, LASP1, SSH1, CNOT3, FUZ, DNASE1, TP53I11, C1orf56, CD109, PTEN, PTPRJ, TMEM82, CYP2U1, RBMS1, CHCHD5, LATS2, IL17RA, MAML1, ARRDC1, PTPRK, SYVN1,
UBE3C, PHOSPHO1, GSX1, LINC02961, ZBTB25, SF3B1, OSBP, ZSCAN30, XPO1, CLK3, ZNF408, ISG20L2, SLC2A8, MT-ND4, CCNE2, ATG9B, SPCS1, RNASE7, SERPINB2, POLA1, SOX9, PPIG, RNF139, EVA1A, MAK,
SLC23A1, C16orf95, RXFP4, SLC25A46, RNF208, CPT1A, SLC25A45, TSEN34, MSH6, ZHX1-C8orf76, POLR1C, TRIM46, ZDHHC13, ZPBP2, ERLN, ABCA3, EPHB1, CALM1, PRLR, CHIC2, SEC61A1, ATAD5, FEZF1, ARNT, TMEM129,
MBTD1, MSMP, EFNA5, C1RL, BLOC1S3, COL4A6, ENDOV, PRKACB, SNX10, BMS1, RBM45, CDH2, ADCK1, SPSB3, FZD8, MRPS28, SH3GLB1, PCDHGB7, GPR141, CCDC157, CIB1, WRN, ZCWPW2, CREBRF, AKR7A2,
AGGF1, C8orf33, FAM219B, DNAJC7, NRROS, CHST11, TIMM9, SWAP70, LRRC20, INPP4A, EMD, CCDC42, MED16, PPFIA2, CAV1, RMDN3, PDRG1, S100A1, PDZD7, PROSER2, KCNMB4, RBBP7, ZBTB39, PDHX, BCAT1,
BRPF3, PRAG1, TAF3, GALNS, ZNF561, TIPE3, TIMM8B, KATNBL1, CTU1, RASA2, RNF227, NDUFAF1, IMPA2, PTTG1, MICAL2, DERL1, BRMS1, FAM111B, GPER1, HAX1, H1-3, ENKD1, VTI1B, VEZT, HEATR5B,
PHLDA2, EDEM1, PCDHGB5, C10orf67, ZBTB33, CST3, PHRF1, ATXN7L2, BTG2, VPS50, MKRN1, PLXNA2, RPL13A, TSR2, BRAP, UBE3B, CEP68, LGALS3BP, SCEL, WFDC13, SEMA5B, SKA1, KIF5B, CCDC28A, CDKAL1,
ABI2, ERMP1, USP53, MISP, SFT2D2, EWSR1, CCDC146, AKR1E2, CENPS-CORT, CSGALNACT2, CHKB-CPT1B, FEZ2, ACY3, YIPF6, CXCR4, CCN3, DPM2, ZNF750, ALDH4A1, RIN1, MIEF1, BBLN, SNX24, CASK, LAMTOR3,
SMIM26, GALNT3, ARFIP2, MPHOSPH10, TRPM8, CEP112, GAB3, NCAPD3, AP5Z1, NDUFB4, FKBP10, PEA15, HSBP1L1, SCNN1A, ACY1, ZNF444, DCUN1D4, LMO7DN, ASAP2, TDP2, TRBV20OR9-2, IFNAR1, HAUS7, OVOL2, CCDC85B,
RAB2A, PRICKLE4, G6PC3, PTPN14, TFPT, CLDN22, HVCN1, ZNF37A, STAMBP, CHSY1, MT-ND4L, HSP90AA1, DEFB121, ARVCF, TMC8, ZNF395, YY1, PIGN, STX10, MED11, YJU2, ZBED8, CCDC112, OCEL1, B9D1,
NKIRAS1, ZNF782, CENPQ, CEP295, EPB41L1, EEA1, GRHL1, PIK3R4, SIDT1, AURKB, ULK2, PRKACA, FAM53C, LSM12, IL13RA2, SSTR5, PSRC1, PITPNA, FYN, CLDN14, ISOC2, EMG1, TMBIM6, FAM53B, CALR,
TALDO1, MDK, IGF2BP3, RPL23, ITGA10, SRSF3, COQ8B, IWS1, TTLL5, PURG, OSGEP, MAP3K2, EMP1, LRWD1, FBXO33, SLC37A3, PPRC1, ERF, FAM32A, ZDHHC6, CDC14A, ILKAP, CCDC149, CLP1, ZDHHC3,
NSUN3, TRAJ52, ZSCAN29, FBXO8, NANS, HLTF, SIRT2, TACC3, RABL2A, RICTOR, CDC37, PAPOLA, STUM, GIMAP5, HYCC1, ENPP1, GGT7, JMJD4, SIAH2, ZFAND2A, COPG1, TMEM126A, C19orf25, ESYT2, RFLNA,
CDC20B, GPR85, BCL11B, TEX14, CCDC175, MPDU1, SPHK1, PDCD2L, FAM174B, C4BPB, UCHL5, TBX3, CHTOP, DYNC2H1, FSIP1, CNKSR3, UTP11, PCNX3, GEMIN5, CIMIP5, NUP58, BICD2, EPHX1, ZNF845, MADD,
TRIM44, ENTR1, TSHZ1, COPS2, TIGD7, MRTFB, VAV3, ZNF747, TCHP, TENT5A, TMEM218, MAN2C1, SLC43A2, PIGS, VDR, ARSA, CORO1A, METTL17, FKBPL, LOC730098, ELF1, DENND2C, EXOC6, RMDN1, HLF,
HECW2, PGAP3, DNAJC14, TKT, CCSAP, PHF23, MAN2A2, ZC3H7A, SORBS1, BDKRB2, RLN3, SDHC, OIP5, CWF19L2, B4GALT4, PLCD3, TMEM200A, NFIX, RACGAP1, C6orf132, LACC1, APOL6, LSM1, PHGDH, ACAD11,
IL4I1, TTLL9, ZNF573, ZNF345, ZNF576, UQCRH, MYOF, TOP3B, EML2, SLC68A1, ZNRF1, RPS4X, PLP2, ARHGAP11A, RUSF1, NRXN2, SHBG, B4GALT5, FBLN1, ADAM9, ATG9A, FDXACB1, FBXO11, SEC14L5, MED27,
GARNL3, DEPDC4, SNRNP25, SHPK, GPRIN2, ARSB, ZNF365, CTNND1, C5orf24, STT3B, HYAL3, PRORP, CEP250, LRPPRC, CWF19L1, RBBP8, HK1, SPTAN1, PSMD2, CCR9, ANKRD1, SEC23IP, ODF2, CYTIP, CYP1B1,
ACOX2, HDAC4, STRN, SAXO5, ZNF799, SF3B3, CD82, MVK, PRRG2, PLEKHG1, DRC12, STX1B, EIF2B2, PALS1, WDR20, VAT1L, FOXJ1, TNFAIP3, HGSNAT, DHX40, PANX1, TANGO2, DNAJB12, SHARPIN, RNASEK-C17orf49,
CLTC, NTN4, RPS6KA2, ESD, TASOR2, TMSB15A, MARK1, CCDC180, CEP162, PYCR1, SLC60A2, ZDHHC24, MOSPD3, WDR93, TMEM18, CACNB2, BATF3, GLG1, RNF4, MON2, CYBC1, CCDC169, ASXL2, SSBP2, H2BC21,
NAA16, WWC2, TMEM150A, VGF, ZNF800, KLHL7, CDC6, IRS1, UBN2, EME1, TCTA, KLHL18, GPR160, ABTB2, OXR1, BNC2, DHX34, CNPY4, KASH5, TFG, METTL6, FAM81A, ABR, TEX55, SUCLG1,
IQSEC1, ZNF692, ARMC9, TRNAU1AP, PLEKHG3, ZW10, PRELID1, SATB2, SPRED1, PRKCE, FNBP4, HOMEZ, RFC4, FLG, SNW1, FLCN, COQ4, GOLT1B, NPC1, OPA3, S100A13, MINK1, NDUFS2, PRSS48, H2AC7,
DEPP1, TINF2, ANKRD52, PRPF31, LRSAM1, SLC18B1, RAB40B, ZNF286A, RNF111, BHLHE41, CCDC22, PXMP2, EIF2S2, CTDNEP1, EIF2S3, CISD2, DBF4B, CAD, KIF20A, DMRT2, PTBP3, MED24, UBE2E1, BET1, C6orf52,
DCAF8, PIK3AP1, CHKA, SLC19A2, GDNF, CCDC127, ANKRD53, PXK, FRMD5, ANXA2R, FTCDNL1, DCN, AEBP2, GRIN3B, PRKAB1, LMAN2L, CST9, DENND1A, FCF1, YIPF5, CCDC71, ZNF417, MIDEAS, INTS4, CABLES1,
SYT11, SKP1, ZNF276, MAMDC4, TRDV3, EXO1, PPP1R12C, MYO1D, POLR3D, TADA1, ZDHHC5, SPCS2, TRIM29, SUPT7L, BIRC5, CCNT1, FIBCD1, ZCCHC9, IL17RC, FJX1, SEZ6L, WWP2, RMND5A, RNF7, MGME1,
ZC3HAV1, GSN, SMARCA2, PSTK, HS3ST2, NT5C2, WASHC4, PLK2, NOAZFP, TUT7, WDR48, TSLIG3A, B4GALT7, SPAST, IVL, AAR2, PRR12, IL31RA, KATNAL2, ITGA5, EVI2B, TIMM23, MOCS2, DOCK8, OXTR,
PRKRA, NDRG4, SMARCC2, TMOD3, GSK3B, MKLN1, NPTX1, NCAPH, CCDC74B, C3orf52, RINT1, ADCY9, SMIM8, C3orf62, TTC19, GAPDH, PRPF38B, ZNF316, QTRT2, RHOC, MFN1, HSDL2, GNS, FKBP1A, JPT2,
RASL10B, TAFA2, PFN2, KCNE1, HNRNPH3, VAMP7, DPH1, TTC31, PIPOX, DLL1, RNF26, MRPL34, SH2D4A, GNL2, EOGT, MCM6, DHODH, HSPA9, ACTR10, TSC22D1, KAZN, PPA2, CANT1, OR7A17, IQGAP2,
LRBA, JAG1, PSMB4, DGAT1, NHERF2, RCOR3, HDAC5, CCNYL1, CHORDC1, TTLL12, CXCL8, RNPEPL1, ZBTB7A, FAM171A2, CFAP299, OSGEPL1, DPY19L3, CDC20, CPA2, TNFSF13, CCNK, SIN3B, TYW1, FNTA, SKI,
CCL22, SH3BP2, VWC2, RHOJ, HDAC11, CACHD1, APEH, ATP5F1EP2, COX7A2, ZSCAN31, IL16, ATAT1, RNF19A, SNUPN, KNL1, NOP56, F12, TARS3, ANKRD37, OTOP2, PABIR2, SPG7, RELL2, RBAK-RBAKDN, SHOC2,
EGR1, MAOA, FBXO28, ZNF26, SERTAD1, ZNF48, AP1S1, NPEPPS, SYN2, SLC35D1, C15orf62, AKAP1, NDUFV3, TCF25, KLHL17, CTC1, TJAP1, WASL, CPEB1, ROPN1B, AGRN, RNF145, ANKRD11, KHSRP, NUF2,
CPSF6, ZGPAT, ATIC, RPS13, ADGRF5, KLF11, DDX5, ZNF451, VTA1, CDH18, NDUFAF4, BAG4, MB21D2, ZNF229, LRFN4, ARGLU1, C9orf43, N4BP2, PDHB, REXO4, STK17B, NAA80, GTF2A2, GDE1, SCARA5,
AK6, VCF2, SIRAL1, HECTD1, AK8, KIF11, ZNF23, ATG7, MANEA, LRP8, LAPTM4A, TRIM33, PURA, BMP7, HMCES, DNAJC4, ARRB1, ZNFX1, KCTD10, CARD19, CPEB3, ANXA4, QNG1, GMFB, RPL22L1,
TLE1, ZNF148, STX5, CYP20A1, FGFR2, CEP170B, CFAP74, TFE3, SLC25A26, MYO1C, SNX32, ZPLD1, RAB31, EME2, CHST10, SLC45A3, ZNF461, GPR137C, CREB5, NUP42, RIMOC1, NIFK, SPIRE2, INPP5D, LCTL,
NKAIN4, PSMA5, SCLT1, USP39, RBM38, NECAP1, TBC1D10B, NOL11, RIT1, CSMD1, LMBRD1, TRAV40, TARBP2, CLCNKA, MCMDC2, PAK1, RUNX1T1, CCSER1, BMPR2, SHKBP1, PSMA6, FGF18, PPFIA4, DAB2IP, ISOC1,
UGGT1, ST6GAL1, GDF11, SLC12A7, DIS3L2, COX6C, SPHK2, KRI1, FAM114A1, RIN3, MAP3K7, RFESD, PEX5, PCID2, RFC1, VPS36, ATF2, UGDH, CERS5, HOXB8, PFN4, RXRA, DEXI, PLAA, C11orf24,
EIPR1, C8orf82, UQCR11, TGFBR2, NTSR2, BRCC3, URI1, ARF5, ATF1, ELAPOR1, AHRR, ARV1, FOXRED2, NT5DC1, RB1CC1, TTC32, PLAGL2, POLG2, ANKS3, SPRING, OAS3, C19orf73, SPATA21, SESN1, LHFPL5,
CDS1, NFYC, ARL13B, OTOR, DHX58, SCX, NCBP3, ATP5MK, DDX31, NECAB2, BRINP3, ZSWIM8, REST, ACAP3, DNM3, CLDN2, SUCNR1, C5orf47, DNAL4, SAMSN1, RASGEF1C, ADAMTS3, TEP1, EHMT1, ADAP2,
DR1, ZPR1, DPYS, EMP3, ZNF587, BIRC2, OSBPL9, HDAC6, MRPS10, SLC39A9, TOM1L2, SERPINA1, USP25, NSRP1, GPR162, KCNE3, NR2F1, SYNJ1, SEC13, TNFSF9, KLRG2, DDB1, ECT2, C18orf21, ACSS3,
KYNU, NEDD8, MRPL43, AKT2, MED15, RBM22, WDR74, CHIT1, HIGD2B, SNX31, CYP27B1, SGO1, CRYM, DVL3, APOOL, ZNF687, RBFOX2, PARP11, DLX4, ZNF485, CTSD, LYSMD4, GALNT13, ARHGAP27, SUMF1,
PRKAG2, MRPL42, FGD6, EEIG2, TSPAN14, IRF3, SLFN12L, BCL3, LRRC14, CYP7A1, SFRP5, SAMD13, EFL1, RPLP2, CDIP1, OPLAH, WDR12, CENPBD1P, SKIDA1, GRIP2, TRERF1, THBS3, GPKOW, KCTD18, MID2,
PBX1, KCNV1, LRRC42, DNTTIP2, CDC14B, NOXO1, EIF1AD, P3H4, SPACA9, TMEM50B, H2AC20, RSPH1, RHOF, TEN1, BRK1, LTB4R2, FRMD6, ANKRD46, TMEM79, SLC25A20, FAM162B, FRY, VDAC1, DDX60L, ARHGEF2,
MGA, DMAP1, NEUROD4, CUL5, FKBP15, LETM1, FCSK, CLCC1, DYNLT3, COL1A1, CAPN14, DRD3, MAPK3, CCR7, NUCKS1, TANK, ACBD4, AAK1, CENPC, NOTUM, DHRS1, IFT140, OXA1L, ARSJ, RNF10,
HOOK2, SOAT2, PSMA7, ZCCHC4, ATP2B1, NDUFB5, STARD5, CES2, INAVA, TMEM108, KRT14, SLC25A37, UBAC2, GOLGA2, ERO1B, BMPR1B, TTL, GALNT2, UQCC2, GPI, RUNX3, QTMAN, GTPBP1, GPC2, PEX7,
ZNF83, RPS8, UBE4A, IGSF23, ACADM, POLB, TCEANC2, DOK2, LYPLA2, UST, TMEM132A, IFT54, UTP14A, NTF3, PARL, ZNF585A, SUOX, IFT70A, BRD8, VRTN, GALNT9, MAPK10, IGLV3-32, RAD23A, INTS3,
CETP, LGALS3, CDYL, WNK1, UNC13C, C22orf39, KIAA1671, PCLAF, TCTN2, GSTO2, COL18A1, AADAT, KLHDC8B, ZBTB14, AFF4, ATXN10, SCO2, CUL9, HSPG2, MRFAP1L1, ALDH3A2, ERBB2, RHOB, WDR90, PTGR2,
AGBL3, HECTD3, PTK6, NYX, TENT5B, SF3A1, PTRHD1, H2AC4, ANKRD13C, MTCH1, AHSP, HCN3, GIT2, PMS1, EPB41L2, OCIAD1, MISO1, PSME3, CNBP, NR2C2, NR3C2, EPHB6, TMUB2, WDCP, SOX10,
SLC35D2, KXD1, RTKN2, MSMO1, PKIB, SNX5, SYT6, DOLPP1, CNOT9, TAP1, ZMIZ1, CPAP, SPRY4, NEK7, SLC6A15, NDC1, PTGR1, NMU, MS4A1, DPH7, ZDHHC8, UNC13D, PIK3R6, TBCA, ZNF670-ZNF695,
ZNF207, SREBF1, IL15RA, RFC2, SUZ12, FUCA1, DMD, IGFLR1, TRIM69, CPA4, MEF2A, CNOT6L, INPP5F, BCO2, ALG12, RAB9A, ZNF611, TMEM87A, AGBL1, SPACA6, BCAS1, GMPR2, KCTD14, GGA3, TUBA4A,
LRRC45, MED30, H2AC25, SPC24, ZNF843, ESPL1, WRAP73, SLC29A3, KIF1C, QKI, BCAS3, MAML2, SPI1, GPR87, NCAPD2, PCK1, RBMS2, MSRB3, ZNF322, RANBP17, LONP1, VPS33B, ZNF837, PRICKLE1, ADCY3,
CD40, POLQ, ICAM1, STEAP1, ZNF268, HAND2, COG7, SMG5, LAMB1, MOB4, SFR1, ZNF169, UTP20, HILPDA, NUP214, CENPI, KAT6A, IL20, SPTBN5, INPP4B, BSN, ROM1, INTU, SAFB2, FSBP,
TUBA1A, TBC1D25, FRMD4B, VWA8, APEX1, TRIM16, KLHL6, PLAG1, ROPN1L, HMX3, RASGRP3, ANTXR2, PLEKHG2, CDK5R1, UBE2G1, JPH3, ARHGAP11B, RRP9, TM2D1, TIMELESS, TERF1, TLN2, HLCS, PRKAG1, SMYD3,
SNAP25, PLEKHS1, NBR1, PARD6A, MARVELD2, ISL2, FAM221A, BRWD1, TM7SF3, METTL15, MRRF, ZNF43, CFAP69, ISG15, CYP39A1, MYO6, SNX17, SHOC1, PLEKHO1, PLPP7, OVOL1, SERPINE1, MDH1B, KANK1, ZC3H10,
TAGLN, ANKRD33B, PLTP, TGM2, FAHD2A, PCDHB5, SPRY3, CCZ1, PMS2, TECPR1, ST8SIA4, ZFAND6, ACOT9, POLE2, COMT, GPATCH4, SLAMF8, MRO, SULT1B1, DYNLT1, L3MBTL3, SRD5A3, ZNF780A, PAX6, GYS1,
TP53BP2, MIER3, CCNL2, PHLPP2, DDX59, ETV6, ADIPOQ, SVIL, PTPN23, MTPN, CXXC1, KIFC2, ST3GAL6, PCCB, SEC11C, CREBL2, ADAM17, SFRP4, TRPC1, RIMS2, XCR1, ANKRD42, MYO18A, ZNF623, H2BC15,
ERMAP, AMER1, MPRIP, ALDH3B1, PHF24, RP9, GK5, DEPDC1B, PHF13, CASP9, SMARCD1, C1orf105, TOGARAM1, FUT4, SCN9A, MST1, PTPN21, INTS14, TRA2A, RTL8B, RNF32, DUSP11, TMX2, AMMECR1, FLYWCH1,
WIPI2, RPH3AL, CD86, NRP1, HMGCR, PSME4, MYRFL, DBP, PYGO2, HEATR4, EDEM3, TLN1, MRPL28, EXOC3L1, RAD17, PHF12, AZIN1, CIB2, HOXA11, RAD51C, SLC47A2, TRAV8-2, SYDE2, LCOR, TRAPPC2L,
H2AZ1, RARG, ZBTB34, ADGRA3, RNF41, DCAF17, CHM, SFXN4, POLDIP2, GMPPB, EBF2, RECQL4, CARF, GK, CBX1, HAUS6, RPLP1, SENP7, JTB, ZBTB26, OTUD4, CC2D1A, ZNF281, SLPI, FGFBP3,
MYO7A, FER, SEC24B, LAS1L, ABCC3, TAPBP, CDT1, AKNAD1, KCND2, KCNH4, PPM1A, STK16, MRPL57, MAPKAPK5, EFCAB14, UFD1, LRRC28, WRAP53, GPATCH8, VEZF1, JAK1, CLMP, HTR1E, NSMCE3, FANCI,
CDHR2, PRSS22, RNF207, MCF2L, ZNF3, ETAA1, HAUS3, EXT1, NUP50, FITM2, MEAK7, GOLGA8M, TIGD5, NRDE2, HSPB1, HDHD3, FXYD6, PALLD, RPS6KB1, CDC34, PHC3, SUSD2, VARS1, FAM78B, THAP10,
ZNF267, AOPEP, IFI27L1, RAI14, BTBD6, ZNF142, SREK1IP1, GDA, TMEM167A, NUDT4, RIOK2, ABHD18, COLQ, TMSB15B, CMSS1, RSBN1, RBM14, PPP6R2, MAPK14, BLVRA, SEMA3D, MTX3, CCDC150, YIPF1, UNKL,
CLDND2, MND1, ZNF780B, UXT, ENAM, BAHCC1, SPIN3, PNRC1, MEGF9, USP16, WDR91, DPF2, TMEM109, AQP11, HOXA13, ESAM, SORT1, SCPEP1, PDCD1LG2, ZFP69B, BAG3, RAD51AP1, CHUK, BEST1, CFAP276,
LRRC41, HIBADH, DZIP1L, FSD1L, USP22, RNF170, SNAP91, ALDH1L1, UTS2B, RASSF8, ZCRB1, LRRTM4, RBM20, DISC1, NCBP2AS2, HLA-A, PIGL, DPY19L4, BTLA, CDCA7L, ARL6, ATG12, NDEL1, RNF11, UBB,
UTP6, NDFIP2, DEF6, SLC26A2, HSPA14, PACSIN2, PIK3R1, LACTB, RNF212, MGAT5, YWHAH, ZNF260, TBC1D1, CLASP2, SOCS3, PSMA3, DYM, STN1, H2BC12, MT1E, NCAM2, DDX11, SAMHD1, MAT2A, GINS2,
FABP7, UBE2N, SMCHD1, MYRF, ANAPC4, CKAP5, PLEKHG4, IL2RB, PKN3, ZNF98, TNFSF14, LIN28B, FAABTP, RERE, KIAA0930, ST3GAL3, MAGED2, OST4, CACNA2D4, VPS35L, ZNF215, CELA2A, CD151, SEC31A, LYRM1,
ATG4A, RARA, CALU, MAPK1, RPE, PGLYRP2, KHK, SPINK4, RIBC2, HGFAC, KHNYN, NXF1, C2orf81, SAT1, DHX32, ATPSCKMT, PRMT1, GARRE1, JAKMIP2, METTL9, TMTC1, GEMIN2, ERICH5, LRATD1, RRP1B,
PRR5, PCMTD2, WDR53, GLYATL1, MS4A6A, ARMC5, MUS81, ZNF446, FOXF1, AXL, YPEL3, ATF3, GPR63, ABCB7, NUP160, MIMS1, CAPZA2, PPP1R18, CDK17, RAPGEF5, GGCX, YEATS2, FZD5, GPX8, RNASE4,
PCBP3, DYRK1A, TPRG1L, SYCE3, PLBD2, VMAC, PMM2, TMEM43, POLR2D, FRMD7, ABCA4, SEPTIN7, PHC2, CCN1, MYC, PIP4K2C, SERBP1, MAP3K12, GTF3C1, ELL2, EIF2AK4, FGD4, REEP6, ZSCAN9, ZBTB5,
SACM1L, PNP, DZANK1, ZNF557, CDC73, CACNB3, SUB1, G2E3, TRMT10B, VAMP1, LRRC75A, SRRM4, VPS72, HSPA4, MALL, ABHD4, BFSP1, RHPN1, MYG1, CRPPA, ANXA1, GRM8, SEPTIN9, GSDMD, ECSIT,
WNK4, ANKRD2, DLX1, SH3GL2, ATP6V1A, SLC17A5, KRT15, PLXNA4, SERPINB5, VAV1, DVL2, HES1, EIF3H, NSMCE2, CDCA2, NTNG1, MMP24OS, TTC12, PIK3C2A, MRPS33, ALKBH7, CATSPERB, TSPAN9, C2orf69, SLC35E3,
PAPLN, DCDC2, BCAT2, MAEA, TMEM106C, ABHD14A, ZC3HAV1L, TLE3, NOL8, SPRTN, IQCH, SLC25A5, IER3IP1, ELK4, TLR1, AJUBA, TET1, FBXO34, STARD4, DCAF16, DAZAP2, H2BC18, ERLEC1, CNPY2, ANKRD10,
CCAR1, SMARCE1, NINJ2, TET2, PATL2, PRKCI, ABCB8, CDYL2, THOC6, RNF149, SLC25A13, DHX29, CLPX, DCAF12, DCPH1, PCDHGA2, LSAMP, SELENOI, TMEM234, LIMA1, CACNB1, EVA1B, TLNRD1, BRF1, TACC2,
LRFN2, STAU2, TSPAN1, YPEL2, IL20RA, CSDE1, LOX, TMPRSS3, ATP13A5, ELAC1, TRAV3, CCZ1B, ACP3, INTS5, CCT7, HSPD1, CCDC34, UNC13A, DNAJC5B, OPRL1, CD22, KCNA2, GSDMB, JMY, SPINK5,
ZC3H12D, CREBZF, PDCD4, BNIP3L, FOS, FBXO44, KDELR2, S100P, DUSP22, ARL2-SNX15, AFG3L2, TRAJ23, TMEM183A, MAST4, LGALS8, CFAP96, GLIPR1L1, LIN7B, SPTBN1, WBP2NL, RTF2, PFDN6, PIH1D2, TSC2, GFPT2,
SPATS2L, HOXA1, ABHD2, DCP2, SEC24D, EFHB, RAB29, TMED7, MIS12, ARF6, TEX22, SHLD2, PDLIM4, BTN2A2, NDUFA6, ZBTB22, NUDCD3, ITPRIPL2, VPS18, FCAR, SETD4, COX11, CARD10, ELAC2, TFEB,
RPL10A, PIK3IP1, ACOT13, EEF1AKMT1, ANKRD13C-DT, ANKRD6, CYP4V2, GPR132, PRR15, CDH24, KRT7, TULP4, CD55, SDCBP2, ULBP2, UFSP1, GOSR2, PHB1, XRN2, ADAR, DENND5A, SNX3, STXBP6, COL22A1, MSANTD2,
U2SURP, FOXRED1, PMEPA1, NPW, NAXD, PTCD1, BLTP3A, DSTN, USP10, ULBP1, DENND10, TMEM222, GNA11, ZDHHC9, PIGO, TIPE1, ARHGDIB, ANG, SNRPD3, SKA2, CIZ1, PTPA, SMIM19, RPL13, TVP23C,
SF3A3, MTF2, PLCXD2, UBE2F-SCLY, ADAMTS6, GLIS3, CAPN3, GPR108, ZNF117, CTDP1, NRIP1, NDUFS7, WNK3, ADAM11, CARS2, ZNF775, PPP1R15A, FHIP1A, ZKSCAN4, YWHAQ, ZNF564, RCN2, AKNA, EBP, KLF13,
IQCE, DDX47, JRKL, STPG2, TMEM156, MIX23, COL16A1, BORCS8, MSGN1, CNOT4, UBXN4, VIPR1, DOC2A, TRPT1, NSDHL, DYRK1B, MIA2, POP1, CENPN, TFDP2, SLC36A1, KCNH6, TMX4, DHX16, PLA2G12A,
DLAT, TRIM13, MOV10, SYN3, ZBTB48, N4BP2L2, ZNF140, MCRS1, LCA5, THRAP3, SPEN, CHD1, POU3F2, MECP2, TWNK, SLC9B2, TRMT13, JSRP1, TRAJ7, CLEC7A, WDR41, MAP3K20, UBAC1, MED18, METTL23,
BAZ2A, RBM10, PLPP5, PYCR2, TRIP13, ADGRV1, KRTDAP, WIPI1, PEX3, FBXO22, CD74, PPP1CB, TUBGCP2, DNAAF8, SAMD15, COX6A1, DNAJC8, TRIM52, NEK11, C12orf57, SAMD3, NAGA, GATAD1, SLC46A3, QTGAL,
ALCAM, NRSN2, ZC3H13, MLF2, MEIOC, TSPO, CPNE4, SLC33A2, TOR2A, SAMD4B, SF3B2, ICA1L, FERMT1, STK32C, PRSS21, YBEY, TAF1, CASTOR3P, FRA10AC1, ACTB, TMEM9B, MINAR1, PMVK, NAPRT, TK2,
ISL1, H2AC14, ANO3, PCED1A, NUAK2, PSMD1, SDHAF2, ACP2, TFAM, KIAA0408, CEBPA, TTC16, CCDC51, FLACC1, PHIP, PRPF38A, EIF3F, PIGY, WASHC2C, EXTL2, LAP3, PRRG1, RAD54B, KLHDC3, AKR1B10,
ELMO2, IGSF10, TNPO1, LOXL4, OR51Q1, SYNGAP1, IFNGR1, TMEM116, HDHD2, BRPF1, C11orf98, TACO1, NOP2, SCUBE2, TLCD4, MTTP, UGT2B15, FAM47E, MPI, SH3GLB2, PCDHGA10, AFDN, HSF1, FKBP9, LRRTM3,
SDHAF3, ZNF548, IFIH1, NFKB1, SPNS2, HMGB1, MRPS5, SAMD12, TSSC4, HGH1, BORCS5, KDM3A, SPAG7, HELB, HCFC2, GOLIM4, MARCHF4, STAT3, BPTF, CLINT1, RAB2B, NDUFV1, EIF4G1, ATP6V0A4, SPG21,
ADAP1, ZNF81, NFE2L3, NUCB2, COXFA4L3, INO80E, SERF2, ZNF512B, MIEF2, CYSLTR1, PAPSS1, ARPC4-TTLL3, GPR35, FAM219A, PEF1, UBQLN2, PLEKHD1, CIBAR1, LZTS3, NHEJ1, PROC, PPAT, GRB7, PLEKHA5, RASSF7,
GLMN, DYRK3, PIGB, ATF7IP, UBA7, GFRA3, NENF, ZBTB35, SCAF8, GPX2, PPP2R2B, MAP4K4, EP400P1, R3HDM2, SETX, PDLIM7, CFAP46, CHAF1B, TRAV13-1, FKBP3, CCDC106, RGS10, CCDC124, IFT122, CCT8
